hsa-miR-1224-5p
Homo sapiens, Harmonizome dataset TargetScan Predicted Nonconserved microRNA Targets

Link: http://www.targetscan.org/cgi-bin/targetscan/vert_70/targetscan.cgi?mirg=hsa-miR-1224-5p
Set type: microRNA
Association: target gene-microRNA associations predicted using nonconserved miRNA seed sequences
Measurement: association by computational motif search

Genes (459):
ZNF418, UCHL1, CLNS1A, ZNF676, CDC50B, ANTXR1, NEBL, ZNF430, DNAAF3, ZNF257, COPB1, MS4A6E, FHIP2A, ERH, AMY2A, S100A12, TMEM175, ZNF100, CPA6, HBP1, SIRT6, SGO1, PCMT1, TROAP, CXCL6,
TUBB2A, DDX3Y, ARHGAP31, RANBP10, NAA50, CD300E, PMAIP1, ALG10B, FBXO34, ORC2, KRIT1, RABEP1, ZFC3H1, CD160, HGSNAT, KRT72, NOTCH2NLA, MAP7D3, C14orf119, A1BG, USP54, ARHGEF19, GCNT4, EIF4E1B, TRIM11,
GIT2, GOLGA3, TMEM221, MAP2K6, MADD, CPNE1, NAT14, APOLD1, DPF3, RBM41, GMFG, CNDP1, ENSA, KLHL4, NDUFS2, PLIN3, DLG5, PRRX1, SLC9A8, ZNF208, ANKIB1, LRIT3, ZNF664, ASCC1, ZNF716,
STAT5B, SEPHS1, CLDN19, KYAT1, WDR91, BRIP1, DHRS12, SLC17A4, HOXA11, CNGB3, ZNF138, TMEM185B, GJA4, LMLN, LCE3D, LCE3E, ZNF589, GLIPR2, ATG9B, DGKE, TLDC2, MYBPHL, BMPER, TNNC1, PRICKLE1,
CREB1, SPOCK3, APLNR, TECPR2, SH3RF1, ASPRV1, GSTM5, SLC17A6, GPM6B, GJB5, SLC39A3, NAT10, TNS1, NRL, FAM222A, HDAC8, PXT1, HIP1R, DBX2, COL11A2, RNF149, PRSS16, FCRL6, RBBP7, CTXN2,
GALNT2, CEP120, FNIP1, ZNF736, FGF17, RUFY2, TMCO1, SH3PXD2B, RBBP5, HECA, TM4SF20, ACTL6B, PLCB3, B3GLCT, MSI2, NUDT19, CKAP5, FBXO45, RHEX, RASD2, ESYT1, PNPLA8, LGSN, RNF215, KIAA1549,
EXOC2, TRIM41, REDIC1, KLHL14, KCNJ9, GLUD2, STAG3L1, HPSE, VRK1, SLC1A4, MSN, MSL1, SHKBP1, TMPRSS11B, PRICKLE2, TRIM13, NOLC1, KRT73, RBM12, XRCC5, TSEN2, FBLIM1, SEC31A, MAPK8IP3, SULT1C4,
CRYBG1, APBA1, TFAP2E, SV2A, OCRL, BRD8, AQP4, UBXN4, KLHL7, CEACAM19, FYCO1, RAB36, WNT8A, ZNF547, RAP2A, CRNN, SEC14L1, ZNF230, SPATA2L, ZNF630, SAPCD1, MGAT4A, C1orf198, ANKRD49, TPP1,
ALDH3B2, MUS81, CLUH, SATB1, COPS9, SSH2, ZNF75A, PAPOLB, PANX1, RNF141, KRTAP8-1, ZDHHC15, VSX1, FCRL5, PGAP2, MOXD1, MED17, FZD4, TMEM266, EIF5, PDK3, CUL3, THEM5, CTBS, MMP12,
ZNF493, DCUN1D3, NOAZFP, LINC01587, PAX5, PML, SORCS2, COG3, ZNF623, TIMELESS, DENND3, ZSCAN22, ADNP2, SCML2, SH2D4A, SCML1, RPS6KA5, PICALM, ECM1, GCH1, ITSN1, TMTC3, TMEM132D, WDR33, NSF,
RBL2, SCUBE3, PCDHA9, BLOC1S6, CEP44, ZHX1, NCKAP5, SLCO4A1, HRH4, ADAMTS2, LYZL6, TTC7B, NDUFA2, ZNF276, ITK, BCAS2, FGB, ZNF107, RC3H1, MBP, DOCK1, PEAK1, RUFY4, C16orf89, SLA2,
MPC2, TTC5, MARK4, RAD50, PRKCB, RND3, ENDOU, BCAT1, FGD5, CDK15, PACSIN1, HGS, ARHGAP29, SLC4A9, IRAK2, SLC7A11, SCP2, SELENOK, SLC35G1, CEP85, ZPR1, NME9, IFNLR1, UCK1, RALGAPB,
LSG1, ATP8A2, PLCH1, ISLR, ZNF707, PSTPIP2, PNKD, CHURC1, MDH1B, SLCO2A1, LHFPL5, DHRS2, MID1IP1, EFHC1, RNASE3, ELAPOR2, PRKACB, DEFB118, TKT, HOXD3, IGF2R, UPRT, PCDH11X, KRTAP12-1, KRTAP12-2,
PINLYP, FAM234B, ADPRM, PSORS1C2, PBXIP1, NDUFA11, MRPL48, MAP3K21, SMAD2, LCA5, MAP4K1, MAP4K3, NCAM1, SLC11A1, PLXNA2, CDC42BPA, STX6, PPP1R11, PDHB, PRR34, USP35, UBE2N, CYTH2, IFT70A, RIPK1,
GORAB, FKBP4, HECTD4, ZNF343, MAOB, TSPAN5, NPHS2, NPTX1, SPR, THOP1, LRRK2, MFAP3L, GDE1, REXO1L1P, RPRM, ZNF41, TMEM165, ITM2C, ANKFY1, AQP2, CDHR1, CDCA5, ANKMY2, POU2AF3, ARNT,
MAPK4, ARHGAP25, MKRN1, ZNRF1, IL18BP, SIX5, AMPD2, ZNF93, SLC46A3, PLSCR4, LANCL1, PFKFB1, RNPC3, FAXC, MED10, GXYLT1, ZNF732, USP28, TRAFD1, MIDN, TRAM2, RNASE2, CREG2, PITX2, GRIN2B,
EHD4, ZNF705D, KRTAP5-5, ZNF449, PCNT, IKZF4, ZNF117, NID1, STK16, NEDD4, TLK1, COX15, TMEM140, TREML2, SEC14L3, NAA11, FXN, UBE4A, COPS7A, HNRNPUL2, SLAMF8, RNF157, GREB1, CNTF, PI4K2A,
AMY2B, KIRREL1, HOXD13, SLC34A1, PMP2, ZNF619, MINAR1, PFKFB2, MCMDC2, S100A14, PLPP6, NRG1, MPEG1, PGBD5, GNLY, GSDMB, XRCC6, OLFM4, GNB3, PRP4K, ZBED10P, NHSL3, KIF4B, TARBP2, ATG16L1,
C22orf46P, ODF2, KRTAP10-11, BAAT, DOCK5, HHLA1, CDH22, SEMA4G, CNNM3
